microRNA set: Intracranial Aneurysm
Species: Homo sapiens
Database: miEAA, MNDR precursor

microRNAs (12):
- hsa-mir-1184-1
- hsa-mir-124-2
- hsa-mir-124-3
- hsa-mir-151a
- hsa-mir-1972-1
- hsa-mir-203a
- hsa-mir-371a
- hsa-mir-451a
- hsa-mir-486-1
- hsa-mir-509-1
- hsa-mir-663a
- hsa-mir-664a
